Relations of Homo sapiens SMN1 in curated interaction databases, through Pathway Commons (part 1 of 2)

SMN1 interacts with A1BG (IntAct/BioGRID) [PMID 21900206]; A2M (IntAct/BioGRID) [PMID 21900206, 32814053]; AAGAB (IntAct) [PMID 28877994]; AAK1 (IntAct) [PMID 28877994]; AASDHPPT (IntAct) [PMID 28877994]; ABCA10 (HPRD) [PMID 10734235]; ABHD17C (IntAct) [PMID 32814053]; ABLIM1 (IntAct) [PMID 28877994]; ACAA1 (IntAct) [PMID 28877994]; ACAT1 (IntAct) [PMID 28877994]; ACLY (IntAct) [PMID 28877994]; ACRBP (BioGRID) [PMID 33961781]; ACTB (IntAct/BioGRID) [PMID 19928837, 21900206]; ACTC1 (IntAct) [PMID 28877994]; ACTG1 (IntAct) [PMID 28877994]; ACTL6B (IntAct/BioGRID) [PMID 21900206]; ACTL8 (IntAct) [PMID 28877994]; ACTN1 (IntAct) [PMID 28877994]; ACTN4 (IntAct) [PMID 28877994]; ACTR1A (IntAct) [PMID 28877994]; ACTR1B (BioGRID) [PMID 23221635]; ACTR2 (IntAct) [PMID 28877994]; ACTR3 (IntAct) [PMID 28877994]; ADA (IntAct) [PMID 28877994]; ADAMTS10 (IntAct/BioGRID) [PMID 21900206].
SMN1 interacts with ADD1 (IntAct) [PMID 28877994]; ADD3 (IntAct) [PMID 28877994]; ADRM1 (IntAct) [PMID 28877994]; AGAP1 (IntAct/BioGRID) [PMID 21900206]; AGO2 (IntAct) [PMID 28877994]; AHCY (IntAct) [PMID 28877994]; AHNAK (IntAct) [PMID 28877994]; AHSA1 (IntAct) [PMID 28877994]; AIMP1 (IntAct) [PMID 28877994]; AIMP2 (IntAct) [PMID 28877994]; AKAP9 (BioGRID) [PMID 23221635]; ALDOA (IntAct) [PMID 28877994]; ALPG (IntAct) [PMID 28877994]; ALPI (IntAct) [PMID 28877994]; ANXA2 (IntAct/BioGRID) [PMID 28877994, 30165668]; ANXA7 (IntAct) [PMID 28877994]; AP1B1 (IntAct) [PMID 28877994]; AP1G1 (IntAct) [PMID 28877994]; AP1M1 (IntAct) [PMID 28877994]; AP1M2 (IntAct) [PMID 28877994]; AP2A1 (IntAct) [PMID 28877994]; AP2A2 (IntAct) [PMID 28877994]; AP2B1 (IntAct) [PMID 28877994]; AP2M1 (IntAct) [PMID 28877994]; APEX1 (BioGRID) [PMID 28986522].
SMN1 interacts with APIP (IntAct) [PMID 32814053]; APLP1 (IntAct/BioGRID) [PMID 21900206]; APOBEC3F (IntAct) [PMID 28877994]; APOE (IntAct) [PMID 28877994]; ARFGAP1 (IntAct/BioGRID) [PMID 21900206, 28877994]; ARHGAP9 (IntAct/BioGRID) [PMID 32203420]; ARPC1A (IntAct) [PMID 28877994]; ARPC1B (IntAct) [PMID 28877994]; ARPC2 (IntAct) [PMID 28877994]; ASB9 (IntAct) [PMID 32814053]; ASH2L (IntAct) [PMID 28877994]; ATF1 (BioGRID) [PMID 29884807, 35271311]; ATL1 (IntAct) [PMID 32814053]; ATP1A1 (IntAct) [PMID 28877994]; ATP1B3 (IntAct) [PMID 28877994]; ATP5F1B (IntAct/BioGRID) [PMID 21900206]; ATP6AP1 (IntAct) [PMID 28877994]; ATP6V0A1 (IntAct) [PMID 28877994]; ATP6V0D1 (IntAct) [PMID 28877994]; ATP6V1A (IntAct/BioGRID) [PMID 21900206, 28877994]; ATP6V1C1 (IntAct) [PMID 28877994]; ATXN2L (IntAct) [PMID 28877994]; AURKA (IntAct) [PMID 28877994]; BAD (IntAct/BioGRID) [PMID 31980649]; BAG5 (IntAct) [PMID 28877994].
SMN1 interacts with BAG6 (IntAct/BioGRID/HPRD) [PMID 16169070, 21900206]; BAP1 (BioGRID) [PMID 35446349]; BASP1 (IntAct) [PMID 28877994]; BCL2 (BioGRID/HPRD) [PMID 9389483]; BIN1 (IntAct) [PMID 28877994]; BLOC1S6 (IntAct/BioGRID) [PMID 25416956, 32296183]; BMI1 (BioGRID) [PMID 24457600]; BMP2K (IntAct) [PMID 28877994]; BOD1L1 (IntAct) [PMID 28877994]; BRD4 (IntAct) [PMID 10369867]; BRD7 (BioGRID) [PMID 30940648]; BST2 (IntAct) [PMID 28877994]; BUB3 (IntAct) [PMID 28877994]; BYSL (IntAct/BioGRID) [PMID 25416956, 30886144, 32296183]; BZW1 (IntAct) [PMID 28877994]; C10orf88 (IntAct) [PMID 28877994]; C1QBP (IntAct) [PMID 28877994]; C1orf198 (IntAct) [PMID 28877994]; C1orf35 (IntAct) [PMID 28877994]; C9orf72 (BioGRID) [PMID 30165668]; CADM1 (IntAct) [PMID 28877994]; CALCOCO1 (IntAct) [PMID 28877994]; CALCOCO2 (IntAct) [PMID 28877994]; CALD1 (IntAct) [PMID 28877994]; CALR (IntAct) [PMID 28877994].
SMN1 interacts with CAMK2D (IntAct) [PMID 29426014]; CAPRIN1 (IntAct) [PMID 28877994]; CAPZA1 (IntAct) [PMID 28877994]; CAPZA2 (IntAct) [PMID 28877994]; CARHSP1 (IntAct/BioGRID) [PMID 21900206]; CASK (IntAct) [PMID 28877994]; CCAR2 (IntAct) [PMID 28877994]; CCDC6 (BioGRID) [PMID 32062451]; CCDC90B (IntAct/BioGRID) [PMID 21900206]; CCNF (BioGRID) [PMID 36114006]; CCNY (IntAct) [PMID 28877994]; CCT3 (IntAct) [PMID 28877994]; CCT5 (IntAct) [PMID 28877994]; CCT6A (IntAct) [PMID 28877994]; CCT8 (IntAct) [PMID 28877994]; CD2AP (IntAct) [PMID 28877994]; CD40 (BioGRID) [PMID 33961781]; CD55 (IntAct) [PMID 28877994]; CDC5L (IntAct/BioGRID) [PMID 20467437]; CDCA3 (IntAct) [PMID 28877994]; CDH1 (IntAct) [PMID 28877994]; CEBPA (IntAct) [PMID 28877994]; CENPB (IntAct/BioGRID) [PMID 21900206]; CFL1 (IntAct) [PMID 28877994]; CFTR (IntAct) [PMID 36012204].
SMN1 interacts with CGN (IntAct) [PMID 28877994]; CHMP4B (IntAct/BioGRID) [PMID 28877994, 31586073]; CHMP4C (BioGRID) [PMID 31586073]; CHMP6 (IntAct) [PMID 32814053]; CHORDC1 (IntAct) [PMID 28877994]; CHTOP (IntAct/BioGRID) [PMID 25416956, 32296183]; CHUK (BioGRID) [PMID 28214532]; CIAO1 (IntAct) [PMID 28877994]; CIAPIN1 (IntAct) [PMID 28877994]; CKAP4 (IntAct) [PMID 28877994]; CKB (IntAct) [PMID 28877994]; CLDND1 (IntAct) [PMID 28877994]; CLINT1 (IntAct) [PMID 28877994]; CLNS1A (IntAct/BioGRID/HPRD) [PMID 11713266, 18984161, 28877994, 35271311]; CLTA (IntAct) [PMID 28877994]; CLTB (IntAct) [PMID 28877994]; CLTC (IntAct) [PMID 28877994]; CLU (IntAct) [PMID 28877994]; CMAS (IntAct) [PMID 28877994]; CNN2 (IntAct) [PMID 28877994]; CNN3 (IntAct) [PMID 28877994]; CNP (IntAct) [PMID 28877994]; CNTN4 (IntAct) [PMID 28877994]; COBL (IntAct) [PMID 28877994]; COBLL1 (IntAct) [PMID 28877994].
SMN1 interacts with COIL (IntAct/DIP/BioGRID/HPRD) [PMID 11641277, 12361597, 21070772, 21072240, 22939629, 34079125 and 1 more]; COL4A2 (IntAct/BioGRID) [PMID 21900206]; COL4A5 (IntAct/BioGRID) [PMID 21900206]; COMTD1 (BioGRID) [PMID 33961781]; COPA (BioGRID) [PMID 21300694, 23727837]; COPG1 (IntAct) [PMID 28877994]; COPS3 (IntAct) [PMID 28877994]; COPS4 (IntAct) [PMID 28877994]; COPS6 (IntAct/BioGRID/HPRD) [PMID 16169070, 21900206]; CORO1B (IntAct) [PMID 28877994]; CORO1C (IntAct) [PMID 28877994]; CPNE1 (IntAct) [PMID 28877994]; CPNE6 (IntAct/BioGRID) [PMID 21900206]; CPSF3 (IntAct) [PMID 28877994]; CPSF6 (BioGRID) [PMID 35271311]; CRACD (IntAct) [PMID 28877994]; CRELD2 (IntAct) [PMID 21900206]; CRIP2 (IntAct/BioGRID) [PMID 21900206]; CRKL (IntAct) [PMID 28877994]; CSAD (IntAct/BioGRID) [PMID 21900206]; CSNK1A1 (IntAct) [PMID 28877994]; CSNK1D (IntAct) [PMID 28877994]; CSNK1G3 (IntAct) [PMID 28877994]; CSNK2A1 (IntAct) [PMID 28877994]; CTBP1 (IntAct) [PMID 31041561].
SMN1 interacts with CTBP2 (BioGRID) [PMID 30585266]; CTNNA1 (IntAct) [PMID 28877994]; CTNNB1 (IntAct) [PMID 28877994]; CTNND1 (IntAct) [PMID 28877994]; CTTN (IntAct) [PMID 28877994]; CUL3 (BioGRID) [PMID 21145461, 35563538]; CXADR (IntAct) [PMID 28877994]; CXXC1 (IntAct) [PMID 28877994]; DAB2 (IntAct) [PMID 28877994]; DAZ3 (IntAct) [PMID 32814053]; DBN1 (IntAct) [PMID 28877994]; DCAF7 (IntAct) [PMID 28877994]; DCP1A (IntAct) [PMID 28877994]; DCP1B (IntAct) [PMID 28877994]; DCUN1D3 (IntAct) [PMID 28877994]; DDAH2 (IntAct/BioGRID) [PMID 21900206]; DDRGK1 (BioGRID) [PMID 32807901]; DDX1 (IntAct) [PMID 28877994]; DDX17 (IntAct/BioGRID) [PMID 19928837, 28877994]; DDX20 (IntAct/DIP/BioGRID/HPRD) [PMID 10601333, 10942426, 11713266, 11714716, 11914277, 12065586 and 14 more]; DDX21 (IntAct) [PMID 28877994]; DDX3X (IntAct) [PMID 28877994]; DDX41 (IntAct) [PMID 28877994]; DDX42 (IntAct) [PMID 28877994]; DDX5 (IntAct/BioGRID) [PMID 19928837, 28877994].
SMN1 interacts with DDX6 (IntAct) [PMID 28877994]; DENND1A (IntAct) [PMID 28877994]; DHCR7 (IntAct) [PMID 28877994]; DHFR2 (BioGRID) [PMID 34079125]; DHPS (IntAct) [PMID 28877994]; DHX15 (IntAct) [PMID 28877994]; DHX9 (BioGRID/HPRD) [PMID 11149922]; DICER1 (IntAct/BioGRID) [PMID 23752268, 28877994]; DLD (IntAct/BioGRID) [PMID 29128334]; DLG1 (IntAct) [PMID 28877994]; DLST (IntAct) [PMID 28877994]; DMPK (IntAct/BioGRID) [PMID 21900206]; DNAJA1 (IntAct) [PMID 28877994]; DNAJA2 (IntAct) [PMID 28877994]; DNAJA3 (IntAct) [PMID 28877994]; DNAJB1 (IntAct) [PMID 28877994]; DNAJB11 (IntAct) [PMID 28877994]; DNAJB12 (IntAct) [PMID 28877994]; DNAJB2 (IntAct) [PMID 28877994]; DNM2 (IntAct) [PMID 32814053]; DNMBP (IntAct) [PMID 28877994]; DOCK7 (IntAct/BioGRID) [PMID 21900206]; DOT1L (BioGRID) [PMID 35850772]; DPP4 (IntAct) [PMID 28877994]; DRG1 (IntAct) [PMID 28877994].
SMN1 interacts with DSG2 (IntAct) [PMID 28877994]; DSP (IntAct) [PMID 28877994]; DUS2 (IntAct/BioGRID) [PMID 21900206]; DYNC1I1 (IntAct/BioGRID) [PMID 21900206]; ECT2 (BioGRID) [PMID 31586073]; EDC3 (IntAct) [PMID 28877994]; EDC4 (IntAct) [PMID 28877994]; EEF1A1 (IntAct/BioGRID) [PMID 21900206, 28877994]; EEF1A2 (BioGRID) [PMID 30165668]; EEF1D (IntAct) [PMID 28877994]; EEF1G (IntAct) [PMID 28877994]; EEF2 (IntAct) [PMID 28877994]; EGLN3 (BioGRID) [PMID 26972000]; EHD1 (IntAct) [PMID 28877994]; EHHADH (IntAct/BioGRID) [PMID 32296183]; EIF2S1 (IntAct) [PMID 28877994]; EIF3A (IntAct) [PMID 28877994]; EIF3B (IntAct) [PMID 28877994]; EIF3D (IntAct) [PMID 28877994]; EIF3G (IntAct/BioGRID) [PMID 21900206, 28877994]; EIF3H (IntAct) [PMID 28877994]; EIF3I (IntAct) [PMID 28877994]; EIF3J (IntAct) [PMID 28877994]; EIF3M (IntAct) [PMID 28877994]; EIF4A1 (IntAct) [PMID 28877994].
SMN1 interacts with EIF4A3 (IntAct) [PMID 28877994]; EIF4B (IntAct) [PMID 28877994]; EIF4ENIF1 (IntAct) [PMID 28877994]; ELAVL1 (IntAct) [PMID 28877994]; EMD (IntAct) [PMID 28877994]; EML4 (IntAct) [PMID 28877994]; EMP2 (IntAct) [PMID 28877994]; EPB41L1 (IntAct) [PMID 28877994]; EPB41L2 (IntAct) [PMID 28877994]; EPB41L5 (IntAct) [PMID 28877994]; EPCAM (IntAct) [PMID 28877994]; EPN1 (IntAct) [PMID 28877994]; EPN3 (IntAct) [PMID 28877994]; EPRS1 (IntAct) [PMID 28877994]; EPS15 (IntAct) [PMID 28877994]; EPS15L1 (IntAct) [PMID 28877994]; EPS8L2 (IntAct) [PMID 28877994]; EPSTI1 (IntAct) [PMID 28877994]; ERAL1 (IntAct) [PMID 28877994, 32814053]; ERH (IntAct/BioGRID) [PMID 19928837]; ERLIN1 (IntAct) [PMID 28877994]; ERLIN2 (IntAct) [PMID 28877994]; ERP44 (IntAct) [PMID 28877994]; ESR1 (IntAct/BioGRID) [PMID 31527615]; ESR2 (IntAct/BioGRID) [PMID 21182203, 29509190].
SMN1 interacts with EWSR1 (BioGRID) [PMID 19928837, 29884807]; EXOSC7 (IntAct) [PMID 28877994]; EXOSC8 (IntAct) [PMID 28877994]; EXT2 (IntAct/BioGRID) [PMID 21900206]; EZH2 (IntAct/BioGRID) [PMID 21900206]; EZR (IntAct) [PMID 28877994]; FAM120C (BioGRID) [PMID 29395067]; FAM20C (IntAct/BioGRID) [PMID 21900206]; FAM221A (IntAct) [PMID 28877994]; FAM9B (IntAct/BioGRID) [PMID 25416956, 32296183]; FARP1 (IntAct) [PMID 28877994]; FASN (IntAct) [PMID 28877994]; FBL (IntAct/BioGRID/HPRD) [PMID 8670859, 11509230, 19928837]; FBXO22 (IntAct) [PMID 28877994]; FBXW10 (HPRD) [PMID 12065586]; FBXW7 (BioGRID) [PMID 33658012]; FCHO2 (IntAct) [PMID 28877994]; FDFT1 (IntAct) [PMID 28877994]; FEZ2 (IntAct) [PMID 32814053]; FGB (IntAct/BioGRID) [PMID 21900206]; FH (IntAct) [PMID 28877994]; FLAD1 (IntAct/BioGRID) [PMID 21900206]; FLII (IntAct) [PMID 28877994]; FLNA (IntAct) [PMID 28877994]; FLOT1 (IntAct) [PMID 28877994].
SMN1 interacts with FLOT2 (IntAct) [PMID 28877994]; FMNL2 (IntAct) [PMID 28877994]; FMR1 (IntAct) [PMID 28877994]; FN3K (IntAct) [PMID 28877994]; FNDC11 (IntAct/BioGRID) [PMID 32296183]; FOLR1 (IntAct) [PMID 28877994]; FOXR1 (IntAct) [PMID 32814053]; FUBP1 (IntAct/BioGRID) [PMID 10734235, 19928837]; FUS (IntAct/BioGRID) [PMID 23681068, 28877994, 29884807, 35271311]; FXR1 (IntAct) [PMID 28877994]; FYN (IntAct) [PMID 32814053]; G3BP1 (IntAct) [PMID 28877994]; G3BP2 (IntAct) [PMID 28877994]; GAK (IntAct) [PMID 28877994]; GALNT6 (HPRD) [PMID 16189514]; GANAB (IntAct) [PMID 28877994]; GAPDH (IntAct/BioGRID) [PMID 21900206, 28877994]; GAR1 (IntAct/BioGRID/HPRD) [PMID 11509230, 12244096]; GDAP1 (IntAct) [PMID 32814053]; GDF9 (IntAct/BioGRID/HPRD) [PMID 16169070, 21900206]; GDI2 (IntAct) [PMID 28877994]; GEMIN2 (IntAct/DIP/BioGRID/HPRD) [PMID 9323129, 10942426, 11522829, 11713266, 11714716, 12065586 and 17 more]; GEMIN4 (IntAct/BioGRID/HPRD) [PMID 10942426, 11713266, 11714716, 12065586, 12668731, 19928837 and 7 more]; GEMIN5 (IntAct/BioGRID/HPRD) [PMID 11714716, 12065586, 23221635, 24923560, 26496610, 26908624 and 2 more]; GEMIN6 (IntAct/BioGRID/HPRD) [PMID 11748230, 12065586, 19928837, 24981860, 26186194, 28514442 and 2 more].
SMN1 interacts with GEMIN7 (IntAct/BioGRID/HPRD) [PMID 11748230, 12065586, 19928837, 24981860, 26496610, 33961781]; GEMIN8 (IntAct/BioGRID) [PMID 19928837, 23112048, 24981860, 26908624, 28514442, 28877994 and 2 more]; GGH (IntAct) [PMID 28877994]; GIGYF2 (BioGRID) [PMID 20696395]; GIPC1 (IntAct) [PMID 28877994]; GJA1 (IntAct) [PMID 28877994]; GLDC (IntAct) [PMID 28877994]; GLG1 (IntAct) [PMID 28877994]; GLRX3 (IntAct) [PMID 28877994]; GNA11 (IntAct) [PMID 28877994]; GNA13 (IntAct) [PMID 28877994]; GNAI2 (IntAct) [PMID 28877994]; GNAI3 (IntAct) [PMID 28877994]; GNAQ (IntAct) [PMID 28877994]; GNAS (IntAct) [PMID 28877994]; GNB1 (IntAct) [PMID 28877994]; GNB2 (IntAct) [PMID 28877994]; GNPDA1 (IntAct) [PMID 28877994]; GPC1 (IntAct) [PMID 28877994]; GPC3 (IntAct) [PMID 28877994]; GPRC5A (IntAct) [PMID 28877994]; GPRC5C (IntAct) [PMID 28877994]; GSK3B (IntAct/BioGRID) [PMID 17353931]; GSN (IntAct) [PMID 28877994]; GTF2I (IntAct) [PMID 28877994].
SMN1 interacts with GULP1 (IntAct) [PMID 28877994]; H1-2 (IntAct) [PMID 28877994]; H1-5 (IntAct) [PMID 28877994]; H2AC20 (BioGRID) [PMID 19928837]; H2AC4 (IntAct) [PMID 19928837]; H2AC8 (IntAct) [PMID 19928837]; H3-4 (BioGRID) [PMID 21172665]; H4C1 (BioGRID) [PMID 19928837, 30804502]; H4C11 (BioGRID) [PMID 19928837, 30804502]; H4C12 (BioGRID) [PMID 19928837, 30804502]; H4C13 (BioGRID) [PMID 19928837, 30804502]; H4C14 (BioGRID) [PMID 19928837, 30804502]; H4C15 (BioGRID) [PMID 19928837, 30804502]; H4C16 (BioGRID) [PMID 19928837, 30804502]; H4C2 (BioGRID) [PMID 19928837, 30804502]; H4C3 (BioGRID) [PMID 19928837, 30804502]; H4C4 (BioGRID) [PMID 19928837, 30804502]; H4C5 (BioGRID) [PMID 19928837, 30804502]; H4C6 (BioGRID) [PMID 19928837, 30804502]; H4C8 (BioGRID) [PMID 19928837, 30804502]; H4C9 (BioGRID) [PMID 19928837, 30804502]; HABP4 (IntAct) [PMID 19523114]; HADHA (IntAct) [PMID 28877994]; HADHB (IntAct/BioGRID) [PMID 21900206, 28877994]; HAX1 (BioGRID) [PMID 32877691].
SMN1 interacts with HBP1 (BioGRID) [PMID 29911972]; HCFC1 (IntAct) [PMID 28877994]; HDAC1 (IntAct/BioGRID) [PMID 26949739]; HDAC11 (IntAct/BioGRID) [PMID 23752268]; HDAC2 (BioGRID) [PMID 14749338]; HDLBP (IntAct/BioGRID) [PMID 28877994, 36244648]; HELZ (IntAct) [PMID 28877994]; HIP1 (IntAct) [PMID 28877994]; HLA-A (IntAct) [PMID 28877994]; HMGXB3 (IntAct/BioGRID) [PMID 21900206]; HNRNPA0 (IntAct) [PMID 28877994]; HNRNPA1 (IntAct/BioGRID) [PMID 19928837, 28877994]; HNRNPA2B1 (IntAct/BioGRID) [PMID 19928837, 28877994]; HNRNPA3 (IntAct) [PMID 28877994]; HNRNPAB (IntAct) [PMID 28877994]; HNRNPC (IntAct) [PMID 28877994]; HNRNPD (IntAct) [PMID 28877994]; HNRNPDL (IntAct) [PMID 28877994]; HNRNPF (IntAct) [PMID 28877994, 32938453]; HNRNPH1 (IntAct/BioGRID) [PMID 19928837]; HNRNPH2 (IntAct) [PMID 32938453]; HNRNPH3 (IntAct/BioGRID) [PMID 19928837, 28877994]; HNRNPK (IntAct) [PMID 28877994]; HNRNPL (IntAct) [PMID 28877994]; HNRNPLL (IntAct) [PMID 32814053].
SMN1 interacts with HNRNPM (IntAct) [PMID 28877994]; HNRNPR (IntAct/BioGRID/HPRD) [PMID 11574476, 11773003, 19928837]; HNRNPU (IntAct/HPRD) [PMID 8670859]; HNRNPUL1 (IntAct/BioGRID) [PMID 22365833, 25416956]; HOXC4 (IntAct) [PMID 32814053]; HSD17B4 (IntAct) [PMID 28877994]; HSDL2 (IntAct) [PMID 28877994]; HSP90AA1 (IntAct) [PMID 28877994]; HSP90AB1 (IntAct) [PMID 28877994]; HSP90B1 (IntAct) [PMID 28877994]; HSPA1A (IntAct) [PMID 28877994]; HSPA1B (IntAct) [PMID 28877994]; HSPA5 (IntAct) [PMID 28877994]; HSPA8 (IntAct) [PMID 28877994]; HSPA9 (IntAct) [PMID 28877994]; HSPB1 (BioGRID) [PMID 17916631]; HSPBP1 (IntAct) [PMID 28877994]; HSPD1 (IntAct) [PMID 28877994]; HSPH1 (IntAct) [PMID 28877994]; HTRA2 (IntAct) [PMID 32814053]; HTT (IntAct) [PMID 32814053]; HYCC1 (IntAct) [PMID 28877994]; IARS1 (IntAct) [PMID 28877994]; IDH1 (IntAct) [PMID 28877994]; IGF2BP1 (IntAct) [PMID 28877994].
SMN1 interacts with IGF2BP2 (IntAct) [PMID 28877994]; IGF2BP3 (IntAct) [PMID 28877994]; IGHM (IntAct/BioGRID) [PMID 21900206]; IKBKB (BioGRID) [PMID 28214532]; IKBKG (BioGRID) [PMID 28214532]; ILF2 (IntAct) [PMID 28877994]; ILF3 (HPRD) [PMID 11438536]; IMMT (IntAct/BioGRID) [PMID 21900206]; INPP5A (IntAct) [PMID 28877994]; INPP5K (IntAct/BioGRID) [PMID 21900206]; IQCB1 (IntAct/BioGRID) [PMID 21565611]; IQGAP1 (IntAct) [PMID 28877994]; IQSEC1 (IntAct) [PMID 32814053]; IQUB (IntAct/BioGRID) [PMID 32296183, 32814053]; ITCH (BioGRID) [PMID 26908624, 34628513]; ITM2B (IntAct) [PMID 28877994]; JADE1 (IntAct/BioGRID) [PMID 21900206]; JUP (IntAct) [PMID 28877994]; KCTD3 (IntAct) [PMID 28877994]; KDM1A (IntAct/BioGRID) [PMID 23455924]; KHDRBS1 (IntAct) [PMID 28877994]; KHSRP (IntAct) [PMID 28877994]; KIF14 (BioGRID) [PMID 31586073]; KIF23 (BioGRID) [PMID 31586073]; KIF5A (IntAct/BioGRID) [PMID 21900206].
SMN1 interacts with KIF5B (IntAct) [PMID 28877994]; KIN (IntAct) [PMID 28877994]; KLF16 (IntAct/BioGRID) [PMID 35140242]; KLHL5 (IntAct/BioGRID) [PMID 21900206]; KMT2B (IntAct/BioGRID) [PMID 21900206]; KPNA1 (IntAct) [PMID 28877994]; KPNA3 (IntAct) [PMID 28877994]; KPNB1 (IntAct/DIP/BioGRID/HPRD) [PMID 12095920, 15494309, 21072240, 28877994]; KRTAP13-3 (IntAct) [PMID 32814053]; KRTAP19-1 (IntAct) [PMID 32814053]; KRTAP19-5 (IntAct) [PMID 32814053]; KRTAP19-6 (IntAct/BioGRID) [PMID 32296183]; KRTAP19-7 (IntAct/BioGRID) [PMID 32296183, 32814053]; KRTAP21-2 (IntAct/BioGRID) [PMID 32296183]; KRTAP6-1 (IntAct/BioGRID) [PMID 32296183]; KRTAP6-2 (IntAct/BioGRID) [PMID 32296183]; KRTAP8-1 (IntAct) [PMID 32814053]; LACTB (IntAct) [PMID 28877994]; LAD1 (IntAct) [PMID 28877994]; LARP1 (IntAct) [PMID 28877994]; LASP1 (IntAct) [PMID 28877994]; LDHA (IntAct) [PMID 28877994]; LDHB (IntAct) [PMID 28877994]; LENG8 (IntAct/BioGRID) [PMID 16189514]; LGALS1 (BioGRID/HPRD) [PMID 11522829].
SMN1 interacts with LGALS3 (HPRD) [PMID 11522829]; LGALS8 (IntAct) [PMID 28877994]; LIMA1 (IntAct) [PMID 28877994]; LIMCH1 (IntAct) [PMID 28877994]; LMNA (IntAct) [PMID 28877994]; LMNB1 (IntAct) [PMID 28877994]; LMO7 (IntAct) [PMID 28877994]; LRIF1 (IntAct/BioGRID/HPRD) [PMID 16169070, 21900206]; LRPAP1 (IntAct) [PMID 28877994]; LRPPRC (IntAct) [PMID 28877994]; LRRC59 (IntAct) [PMID 28877994]; LRRK2 (IntAct) [PMID 31046837]; LSM1 (BioGRID/HPRD) [PMID 10851237, 29395067]; LSM10 (BioGRID/HPRD) [PMID 12975319, 16087681, 19928837]; LSM11 (IntAct/BioGRID/HPRD) [PMID 12975319, 16087681, 19928837, 28877994, 35271311]; LSM14A (IntAct) [PMID 28877994]; LSM2 (BioGRID/HPRD) [PMID 10851237, 29395067]; LSM3 (HPRD) [PMID 10851237]; LSM4 (BioGRID/HPRD) [PMID 10851237, 29395067]; LSM5 (HPRD) [PMID 10851237]; LSM6 (BioGRID/HPRD) [PMID 10851237]; LSM7 (BioGRID/HPRD) [PMID 10851237]; LUZP1 (IntAct) [PMID 28877994]; MAGED1 (IntAct/BioGRID) [PMID 32296183]; MALSU1 (IntAct) [PMID 28877994].